# Infarction of spinal cord

Organism: Homo sapiens
Source: DisGeNET, all sources
Class: Disease or Syndrome

Score below 0.1, mostly text-mined (14):
KLK3, AQP4, ARSA, CD6, F2, MTHFR, PLAG1, PROS1, NPEPPS, AGO2, PSAT1, MIR30C1, MIR30C2, MIR34C

UMLS: C2314994
